Timp3
Mus musculus, miEAA, NPInter mature

microRNAs (7):
mmu-miR-291a-3p, mmu-miR-294-3p, mmu-miR-295-3p, mmu-miR-302b-3p, mmu-miR-302d-3p, mmu-miR-330-5p, mmu-miR-744-5p
